congenital chylothorax
Homo sapiens, Rat Genome Database disease ontology annotations

A pleural disease characterized by the accumulation of chyle within the pleural space leading to respiratory distress, malnutrition and immunological compromise, either immediately after birth or within the first few weeks of life.

Identifier: DOID:0060646
Synonyms: congenital hydrothorax
Parent terms: is a physical disorder; is a Chylothorax
Evidence codes: IAGP association of genotype and phenotype; ISS sequence or structural similarity

Genes annotated directly (3):
- ELK3 (ETS transcription factor ELK3): ISS from MouseDO
- ITGA9 (integrin subunit alpha 9): ISS from MouseDO
- PKD1L1 (polycystin 1 like 1, transient receptor potential channel interacting): IAGP from ClinVar PMID:25741868
